Glycogen storage disease due to muscle phosphofructokinase deficiency ORPHA:371
Homo sapiens, Enrichr library Orphanet Augmented 2021

Set type: genes associated with a disease
Resource: http://www.orphadata.org/

Genes (101):
GPR176, KLHL23, EPB41L1, UBFD1, CERS1, ANK2, EPN2, IPO5, MYL6B, SLC25A4, KIRREL1, TLN2, EFNB3, MORN4, B4GAT1, TENM3, IPO9, DAG1, FKBP10, CHST3, USP13, TRIM45, FERMT2, HSPA12A, PFN2,
ADCY6, TCAF1, PCDHB15, CAMSAP2, LRP4, MAGI1, GOT2, CKAP5, YWHAE, B4GALT2, PCGF2, STXBP1, MID1, LRP6, MPDZ, PREPL, NCKAP1, FHOD3, MPP2, TEAD1, KIAA1549, NGRN, TJP1, MTCL1, KIF7,
LYPD6, TUSC3, APLP1, TMEM59L, GTF2IRD1, RBFOX2, NES, EEF1A2, CACNA2D1, TLCD5, NDRG4, PTPRG, PACSIN3, TMEM237, MAP4, CAP2, REEP2, PRKAA2, PTPN21, PHKA1, TMEM132A, MAP1B, ATP2A2, DDAH1, PFKM,
USP22, LRRC49, MARK1, ADGRB2, BCAR1, POPDC3, MYH10, SPATS2, LIMCH1, ARHGEF25, GPRASP2, TEAD4, PYGO1, ZFYVE9, ZNF462, FRMD5, MYADML2, LARP6, ENAH, GPR161, IL17D, AMOTL2, B4GALNT1, ANKRD13B, NDUFS1,
JPH1
